GO term: propionate transmembrane transporter activity
Species: Macaca mulatta
Database: Gene Ontology annotations
Description: Enables the transfer of propionate from one side of a membrane to the other. Propionate (or propanoate) is the organic acid CH3-CH2-COOH.
Identifier: GO:0015552
Parent terms: is a short-chain fatty acid transmembrane transporter activity
Aspect: molecular function
Evidence codes: IEA electronic annotation

Genes annotated directly (1):
- SLC5A8 (solute carrier family 5 member 8): enables, IEA
